# metanephric nephron tubule development

Organism: Homo sapiens
Source: Harmonizome dataset GO Biological Process Annotations 2025
Set type: biological process
Association: gene-biological process associations from curated gene annotations
Measurement: association by literature curation

The progression of a metanephric nephron tubule over time, from its initial formation to the mature structure. A metanephric nephron tubule is an epithelial tube that is part of the metanephric nephron, the functional part of the metanephros. (Gene Ontology, GO_0072234)

Genes (7):
PAX2 WNT7B PAX8 POU3F3 OSR1 PRKD2 PKD1

Link: http://amigo.geneontology.org/amigo/term/GO:0072234
